Organism: Homo sapiens
Source: ChEA3 tissue library, ovary
Content: genes co-expressed with the factor in samples of this tissue

Co-expressed genes (300):
SLC25A6P5, NAPSA, PYROXD2, RPL23AP21, MYH3, ENPP7P6, RP3-382I10.3, BANF1P3, EN1, FTLP10, SRL, R3HCC1, RP11-411B10.8, EIF4A2P5, TREML1, RP13-88F20.1, KRT8P4, CFAP53, ANP32BP3, ZBTB4, DLGAP4, RP11-278C7.1, LAPTM4BP1, OR2K2, CCL15,
RAP1AP, RP11-411B10.4, WASF3, KCNK7, CENPB, RP3-341D10.1, MS4A10, SLC6A4, CTD-2014N11.1, ANXA2P1, GLUD1P2, RP11-325M4.2, RP11-1360M22.10, KIR2DS5, RP11-297L17.6, ARSFP1, RANP7, SRP68P2, RP11-478L17.1, RPS3AP24, SLX9P1, NOTO, OR7E105P, RP11-154P18.2, RP11-552O4.2,
IQCE, RP1-281H8.3, PKD2, RAD17P1, CTSL3P, UCMA, ARAP1, KRTAP5-7, RP11-346J10.3, AP1B1P1, RP4-562J12.1, OR5J1P, KRT16P4, PHB1P8, AP000925.2, NUDT10, CBX3P9, RP11-14J7.7, MYMK, RP11-747H12.5, AC092646.2, C22orf46P, SYF2P2, OR51R1P, RPL21P43,
IFT54, CTC-543D15.1, RP11-1166P10.6, MEIS3P1, TRIM26, CFAP70, UBE2NP1, OR4A21P, RP11-673E1.3, RP11-347C12.3, STX2, RP11-530A18.1, POLR3D, PSAT1P1, PKD2L2, TSNAXIP1, TPT1P13, MAST2, AC115115.4, PPFIBP2, RP11-84O12.2, RP11-90H3.2, NUFIP1P1, IPO7P1, ALDH1L2,
SETBP1, CEP164P1, TCEAL2, NKG7, AC037459.4, OR13E1P, WDR82P2, PTGES3P4, ARPIN, RP11-334A14.2, ZKSCAN7, WWP1P1, AC012501.3, RP11-561C5.4, UNGP3, SPATA46, AC110299.5, HSFX2, USP17L27, USP17L28, USP17L29, USP17L30, USP17L5, DUSP15, ZNF677,
FTH1P10, RP11-363H12.1, RP11-321E2.7, LYG1, RP11-2J18.1, RP11-146N23.1, AC090498.1, TPT1P12, RP11-345J4.3, BNIP3P20, C19orf18, RP11-510I6.2, NPM1P27, USP17L12, CTA-440B3.1, ZGPAT, AC136289.1, C21orf58, INSRR, ZNF790, CTD-3105H18.18, DAGLA, HPS4, HEXIM1, RP11-109P14.2,
ZFP90, MAPK8IP2, UBE2L5, AC027612.1, IGLV2-34, KCNK12, PPP6R1, CTC-260E6.12, PCDHB10, NT5CP1, ANKRD54P1, MOXD1, MAS1, ALG1L8P, RP11-92K2.2, RPH3A, AC068044.1, ZFP2, CDCP2, SKOR2, VN1R108P, RP11-438J1.1, FAM204BP, FKBP4P1, RP11-640N20.6,
NIPA2P1, SIRT1, HSPA8P5, OPN1MW, RPS24P6, ARL2BPP3, AGAP13P, SEPTIN10P1, PANK2, TPRN, NBR2, KCNK16, ABCD1P4, ANKDD1A, TULP1, NPM1P51, MRPL9P1, CUL9, YBX1P4, SYT17, CFAP144, ABCB10P3, RP11-281O15.2, DOC2GP, CDK12,
SBK1, AP000721.4, PLS3, NSMCE3, PES1P1, ITGA10, ASS1P12, LMAN1L, CTD-3092A11.3, MICOS10-NBL1, RPL31P12, AC079781.8, LRIT2, VDAC1P2, RASGEF1A, TMEM74B, BEND3P3, OR11Q1P, HSFY1, RP11-434I12.5, AC125238.3, PAPLN, MOGAT3, AC008686.1, TNR,
SPMIP9, GRIN1, KRT8P29, RP4-635A23.4, RPS4XP10, GTF2IP1, RP11-81B10.2, RP11-30M20.1, OR5L1, GDF6, RP5-916O11.3, UBE2QL1, AC017104.4, CHRNA3, SYT6, CICP19, OSTCP2, OR56A4, HSPD1P6, DNM1P30, PMS2P9, RP11-349A22.2, RP11-451O13.1, RP11-440I14.4, IPPKP1,
RP11-497J7.2, SS18L1, RP1-20N18.4, KLK2, NEU2, C5AR2, ANXA2P2, RPL7P22, ZNF883, LPAR5, AC004899.3, RP11-528A10.1, RP11-475I24.7, TFDP2, NARS1P2, DUX4L34, RP11-96L14.8, RP11-325E14.2, OR4K3, RABEPKP1, RP11-445P17.5, RPL7P42, C20orf144, PSPN, GS1-388B5.4,
ZBTB47, RP5-1166A24.1, CCT6P4, RP11-434C1.6, HNRNPRP1, OR8A2P, RP11-545A16.3, RP11-552F3.12, ADAM5, RPS4XP4, RPS12P28, RP11-477L16.2, PSMC1P6, RP11-382N13.3, ZNF579, GUCA1B, SGF29, MTCYBP11, OSTN, ATF4P1, ATF4P2, FAM186B, WASH6P, RP11-643G16.4, C16orf90

Transcription factor: EBF4 (EBF transcription factor 4)
